RUNX1 (RUNX family transcription factor 1) (part 5 of 5)
Homo sapiens, TFLink, small- and large-scale evidence

Targets, continued:
SH3KBP1 KIF2A ZBTB41 XAGE5 SHQ1 ANKRD46 RHOH FDXR KDM3B MAN1C1 DNM1 MVD SLC25A14 SLC26A8 BCL2L1 MPI PIGU PSMD6 APOBEC3A CAMK2D TRPV5 OR2J1 COPZ2 FDFT1 ROBO1
OXSM MRPS18A MZB1 GTF2A1L TPST1 TRIM37 EFNB3 CEMIP LIG4 RIMBP2 HNRNPDL CDH1 ACSM3 MSANTD1 DNAJC2 RIPOR2 BMP8A FCHO2 DISC1 CRADD MRPS7 PDE1A SLC35E2B YBX2 HEATR9
GMEB1 TEX28 RBM38 VSX2 PKP4 TMEM250 ZNF490 TNNT1 TRIM34 ATP6AP1 SLC39A12 GBP4 SLC2A7 KBTBD8 OR6C65 ZNF619 BOC HM13 NAPEPLD ALOX12B CBFA2T2 RAB5C FRK NUBP1 EIF5B
DISP2 SRSF5 HOMEZ RFXAP KRTAP13-2 ZNF446 FGFR1OP2 PANX1 CELSR3 THG1L TRBV16 ADAR UBB SLC15A5 SHB LAMB2 DIAPH3 FCHSD2 JAG1 MTNR1B NIPA2 LMAN2L DPF1 ENOX1 TNFSF8
SQSTM1 DDX4 USF3 FANCI THAP6 NBPF11 GIPC1 CBX1 CHIT1 LRRC9 CHRNA7 ACADS GP2 CFAP92 AHNAK2 LDHAL6A STRA8 C5orf63 SLC7A3 ADAMTS15 KCNK17 CPSF2 RNF187 RASSF7 ZNF792
CMTM1 UNC5A ETFA STMP1 LNX1 MFAP1 CBLL1 ZNF580 TYW5 MRPS24 CYP2B6 EXTL1 TRMT2B BLOC1S1 CCN1 FBN2 FOXP1 IER3IP1 KRTAP19-4 PCSK9 CTNNBL1 DPYSL2 EMX2 FGFR4 EIF4G2
EPN2 AEBP1 FASTKD2 GRAMD1A FAIM ASB18 FAM9A ERMARD POGK COMTD1 LRRC75B C1orf174 C4orf17 ZFP37 ZNF732 CCDC159 CPEB1 C5AR1 EXPH5 ZNRF2 SLC38A10 RABL2B HDLBP TTC7A ORC5
DCAF6 CCT2 HJURP CACNG1 EIF2AK2 RGCC FBXO22 AKR1B1 IGHD3-9 PILRA NME7 TFDP1 CPT2 KCNK12 WDR86 NKD1 HTATIP2 IGHV1-24 NTN4 GHRH GGT6 CADPS LYRM9 SYT15 STK31
SIGLEC5 PPP6R2 GSTM3 UGT3A2 PRRG4 TBX20 FKBP11 GATA1 RAVER1 DMAC2L FGF1 ALDH3A2 C5orf67 CENPW VOPP1 PDCD2 ZNF598 KDM6A MRPL14 SLC9A6 MISP3 GARIN5A SUPT16H IRX5 FLYWCH1
HEMGN MRPS18B PPM1M DLX1 CPNE2 MRPS21 CSK LHFPL4 SMOC1 FBXO7 CYP2A6 ALDH6A1 MTRES1 ERMP1 FGF9 TEX15 THSD8 SOCS7 TRDV1 MS4A8 GATD1 DNAJC28 HPX GABRR2 KCNN2
PRPF38A RHOJ PRKRA SNW1 TF SUGCT CADM3 SOX4 VSTM2B PIANP REX1BD FTCDNL1 RELL1 FBXL5 GIGYF1 FUS E2F4 ZNF480 UBE2S EDC4 TMEM92 PDGFRA CLP1 GAMT KLHL42
TMEM150A PARM1 CYP2C9 ILKAP ARV1 MARF1 STAC EIF2S3B MAPK3 UBR5 NPTN SDR39U1 APP ADRA1A C2CD5 RTN4IP1 NR1I3 SLC26A10P DLGAP3 RP1L1 ZFX ARPP19 CCDC71L C1GALT1C1L TFAP2C
STOML3 PATJ FCGR3A TCF25 HP CPA1 ROMO1 GRB10 LHB S100A10 CCL11 MCAM RAB3D ECHDC3 SLAMF8 LIN7A ENTPD1 SLC12A8 VPS11 SH3RF3 FAM89B PRR18 B3GNT4 LUC7L2 CAMSAP3
SLC22A23 CMAS NREP ZNF93 ADRA2A PRPF18 HAS1 ABCF2 HEPHL1 FGD5 KIN PEX12 CD151 SLC67A1-AS GCM2 SCGN LRRC4B ZNF599 ZNF830 UTY MIER3 MEGF8 TMX2 NSMCE2 MORN1
CEACAM4 KPNA5 ALDH18A1 SYT1 BORCS7-ASMT MYO18A HK3 INTS12 ZDHHC1 DEF6 ALG3 PJA1 SPACA9 STK40 AGFG2 PENK CDH7 NYNRIN COQ8A MRPL21 FAM50A GSTZ1 ETFBKMT BBS4 REDIC1
RPL21 ERFL TP53I3 FAM222B OTOG ADRA1D CYP3A43 OSER1 BAALC C5 SLC41A2 FMR1 MCMDC2 RRBP1 USF1 PSMC4 RPL26L1 NEIL2 AUTS2 MRGPRX3 CPSF4L SPINK6 TSPAN11 EIF2B1 THUMPD3
HDAC1 INMT TMEM135 ADAM29 ALB FAM120AOS TNRC6A FSD1 PRR14L MAGEB10 TYMP SMR3B SYT2 LRRC14B DDX46 LOC645967 FXYD3 FBXL12 OTOGL BEX2 LIN28A DNAJC3 ARHGEF9 FBRSL1 RYR1
SMAD3 GPR107 CASP4 ADPGK RAD21L1 SLC5A3 COG1 P2RX7 ZNF440 UTS2R PI15 SERPINE2 PPP2R1A CLDN5 DNAJC22 WNT10B MFAP3 RBBP9 ST8SIA1 PAXBP1 TTLL6 JMJD4 NPHS2 CNDP2 SYNE4
TNFSF13B PODNL1 NMRAL1 KCNK5 FAM237A LRRC15 ZNF525 C1QL3 ZNF469 HEATR4 SHBG CCDC169 HNF4A NDC1 CERS1 C1QTNF12 FOLH1 CCDC187 PKD1L2 FGF22 C11orf98 OSBP RD3L GIMAP8 CDHR5
GNL3 AIDA GLRX5 CAPN8 ELFN2 GPHN SULT1A2 DHRS4 ABCB9 SMIM3 CIB2 E2F1 SF3B1 ZNF74 PYGM RPL8 IKBKE ATP1A2 WDR75 SVEP1 H2AC7 CEP162 UBE3C RPL35 EGFL6
VPS29 CKLF-CMTM1 IL10RB ATP2A3 DKK3 PDX1 SPOCK2 PRM2 IDH1 TPRG1 PNKD TOR3A EFCAB3 CRAMP1 BCDIN3D BCAT1 BNIP1 CADM4 IGSF9B FAM149B1 GANC B3GAT3 MPP4 TBX21 PAICS
PANK3 CDK14 PLAAT5 PRDM10 SDCBP2 TBC1D12 TIMM10 HIVEP1 GPSM2 CCNYL1 SH2B1 MAT2B ERG28 HCK SLC35G3 CCL8 NEDD9 NBPF19 EPCIP EEF1AKMT4-ECE2 RALGAPA1 U2AF1 ZNF134 FOXJ3 TSPYL6
SBSPON SLC25A47 PPP1R14C BTBD2 RSPO4 KCNH5 BAG3 ALK PSPN GPR137 SH2D1B CCDC171 GLYATL3 OTX2 GNG7 HOOK1 GNAO1 SCN9A RIMS3 LTB SST OPCML ZC3H12B CHRM2 ZMAT4
PLSCR4 CRLF1 TOP1 CALHM6 IER5L LOXHD1 TSC22D1 INPP5B TRPM4 DNAJB1 ZNF136 TNFSF14 NAALADL2 SYDE2 TAC1 C15orf62 PPID PPM1N TMEM164 STX8 NT5M TDRD5 VIL1 ITLN2 ACAP3
KLHL34 TACR1 RHBDD3 MAIP1 CLDN16 TRAV13-2 TJAP1 PDE7A DTL SMIM35 EPRS1 NIPA1 POLR1B ZNF229 IGSF6 SCD5 LOXL3 PUS7L HSPA6 ADAMTS3 ZNF823 IGHV6-1 ELOVL6 SRR VPS13A
SNRK STARD9 COL8A2 KCNE2 VIT AP4S1 MAFA TUFM SCN3B NUCB2 ZNF511-PRAP1 EIF3M CALU WNT9B ZNRF1 NKIRAS1 KCNJ12 GXYLT1 ALAD CCDC184 KNG1 TAC4 CRYM TPRA1 PHKG1
NT5C ID3 SNAI3 LRP8 FHOD1 CRLF3 MTRNR2L12 KRI1 TM9SF3 ITGAV TMT1B CAPNS1 YWHAZ IKBIP TBXT THAP1 USP34 FGD1 GRK1 GFRA1 BTBD7 SELENOO VGLL2 TRAV19 APOOL
DAB2 SLCO4C1 TRAV38-1 CA7 CYTL1 RCN1 FYCO1 SLC7A9 TOP3B C13orf46 MPPE1 NAT10 COQ8B TECR MRPL54 RPS9 POMZP3 RIF1 AARSD1 TGFBR3 UAP1 ACTR3B TMEM68 DDRGK1 FAM47A
CNPY2 UCMA CENPF ASB12 EN2 PIGO SLC2A9 TMEM147 MZT1 ATPAF1 ARHGEF7 CCDC127 MPP1 CENPC MOBP SOBP TFR2 RAC1 RYR3 IL40 AMACR ZNF493 FIS1 MRPS28 ZFP1
RAB3IP OGG1 KANK2 EPB41L3 GSDMC SOCS6 S100A4 TDRD3 FST LUC7L PLOD3 PEX10 GHSR DHRS7 NAA60 IGHD1-1 SPATA7 CDCA7 CCNI SP140 BFSP1 LAT CNTFR SQOR PPHLN1
NFATC2IP KRT16 UBALD1 SS18L2 ERGIC2 ZNF775 OR2V2 MMS22L IMMP1L LRRN4 CYTH4 PAQR4 GFRA4 PPP1R9A DNAJB14 SLC39A9 IFT81 TRANK1 CCL19 GAL HS3ST5 TRIM33 C1QL4 NPY5R SDSL
SH3BP2 TOR1B WRN ZCCHC12 SLC9B2 PLA2R1 CCL15 FRAT1 PRRT4 NDUFS1 LRRC40 GDAP1L1 STIL GNG2 KLF7 LGALS3BP PPDPFL ZNF365 HAPLN3 SUMF2 TCEANC FAAP24 RNF151 TMEM106C SLFN12L
IL31RA KIF20B SPSB4 DPY19L3 TRBV7-4 TNPO1 SCFD2 KRABD3 NRXN3 AIF1L POPDC1 GLP1R GBGT1 RILP PHTF1 SPC24 ZFAND4 ZDHHC3 PTPRN2 NIBAN3 CD2 MPHOSPH8 CNBD2 HSPG2 UBE2G2
GZMA RALGAPA2 PFAS CBFB VIPAS39 SDHA CLEC5A FUCA2 CTXN3 CCDC60 FBXO9 P4HA1 CHRNB1 XKR5 PDE11A GSPT1 UGT3A1 DNMBP C8orf82 CXADR MPO ZBTB26 ZNF333 NOS1AP PTOV1
LDHB PLIN4 TIPIN ACVRL1 CCDC8 ARMC8 REEP1 USP21 NEDD4 R3HDM1 SNX19 PTPN21 NARS1 SIAE SMARCAL1 SLC25A23 MRPS16 DERL3 GULP1 LAMA2 PSMD9 NPY XTBD1 SFTPB RBP1
STPG2 C2orf68 OR51D1 FEN1 IL6ST RNFT1 SRRM3 TMEM50A HOXC9 OR13C3 NRP2 B3GNT3 ARNT2 PHEX PGF PEX39 HMX3 IGLV2-8 KLHDC7B GLE1 VPS35L HGSNAT C3orf49 ZAP70 KRIT1
GFM2 LAMA4 GCLC BAZ1A ZMIZ1 WFDC10B WARS2 LCOR CEP290 UPB1 CD6 PF4 TRAPPC1 BRPF1 TRH MT1F EDNRB CPSF6 PCYT2 ABRAXAS2 RAD54L2 GPHB5 IGHG1 GDF1 IL10
KLHL18 MICB FA2H MAPRE3 GTF2A1 VPS26A CDC73 PHB2 ZNF160 ANAPC5 SLC16A14 SPATA16 CYP1B1 JPH2 HPGD RAP2B RPL22L1 EXT2 AK6 PAH ARMC6 GRID1 WASHC3 AP2M1 NIPSNAP3B
PTPRT SPINK4 TM9SF2 PYHIN1 SNPH CFAP141 TTLL8 TXNDC11 SEC13 SEZ6L2 SF3A1 IRF5 SLC4A2 COA1 SPNS1 LYST REG4 SCG3 CPT1A HNRNPA2B1 ACAT2 RXRA TMEM221 IDH2 NUDT14
IGKV3-20 P3H2 SEPTIN3 SEZ6 NLRP1 SCAMP5 CTRB1 AGPAT3 FASTKD1 RGMB ZNF714 NBN CENPX AKAP19 ARPC1B LETM2 PRELID3B C1orf115 TRAV22 TMEM41B ZBED10P FAH USP36 ATM XKR6
RASA4 SLC35C1 TMEM269 EIF4E LRRC28 VCAM1 NTNG2 COX5A LARGE2 SHOC2 IGSF23 MYSM1 ZFP36 DUOX2 KCNH8 ZNF652 TRAV41 TXNDC16 PER3 CTH TPGS1 PHETA2 UBLCP1 ZNF554 HRH2
EFCAB8 MBNL2 ASCC2 BTNL8 OTOP2 ADGRE3 SLC49A3 CISD3 CFAP77 KLHL26 POMC MRPL42 RASA4B PLA2G12A C11orf42 ZNF644 F13A1 OSMR MMP14 IDH3B AHSA1 RTKN2 NUCKS1 SOX13 SAMD14
DLL1 BLMH CYP39A1 CMTM2 FGF7 MYCBP S100A9 BACE2 CYP11B1 CAAP1 KIAA1549L HSP90AA1 B4GAT1 ETV1 DAPL1 ST8SIA2 AVPI1 TRMT11 GCAT CHI3L2 TRBJ1-5 AASDH NCOR2 CSNK1A1 CHRNB4
SLC35D1 FGF8 ZNF536 CHP1 PHC2 GLA RESF1 ENPP2 CDC25C TRAPPC13 VPS45 ANKZF1 S100A16 CIROZ SPTA1 EIF1AY DDX42 CCNA2 PNLIPRP3 CRYBG1 DUSP3 FCSK HS3ST6 CYP2F1 GBP6
KAT7 NOS1 H4C1 ZPR1 IZUMO4 MAPK10 VSIG2 RHBDL3 EVA1A PAX3 ZSWIM2 SLC25A39 DNAJC30 PIGL SLC25A29 FKBP1B RPL3 NMRK2 KNTC1 SMG1 NARF FOXD3 CCDC186 ADAMTS19 USP17L24
PMAIP1 UBASH3A SNX13 IL36G C1R BMX NR2C1 PRR9 MYCBP2 ZNF518A RAB44 GP9 ARHGAP36 DYNC2LI1 DUOXA1 ZNF32 CYB561D2 IGLV4-60 NEMP1 TNFAIP8 GNB1L FUBP3 SF3B3 SSBP3 CFI
MCPH1 CCDC12 TMEM71 FFAR3 CGNL1 PTPN7 DUSP16 RPL9 CC2D1B COL18A1 EIF4A1 LHX3 IGFBP5 ATP6AP2 NCS1 SCARB1 DIP2B TAF12 PDCL2 SUMO2 BTN3A3 COX11 ATP8B4 GARIN4 ADAMTS18
CDIP1 MRPS2 USO1 SLC16A12 FAM178B CNST TSSK3 LRRC57 ENTREP3 MYOCD OXSR1 LMTK2 ZNF419 DENND2C IGKV4-1 EIF3G EME1 CHPF CLECL1 SLC66A2 OR4C3 AHI1 TM9SF1 ATP5F1EP2 ENTR1
LCK SEC23A PROB1 TBC1D15 AGAP1 PYM1 ZNF510 SF1 STYX CCDC38 ZMIZ2 MAB21L1 SHC2 ACTG1 APOC4 ZNF468 TTC19 CSMD3 PHGDH RASSF2 ZNF805 MRTFB WNK3 TCF7L1 TTC5
SBK3 OR4K1 KLHL21 ABHD1 TMEM40 ZNF155 EYA3 PWWP2A ZSWIM1 N4BP2 TMEM62 TAAR5 C8A ABCA4 HADHB ZNF804A PEX14 SPIRE2 CASD1 HPS3 SEMA4B C7orf57 TRIM56 AMHR2 FAM131B
DDX19B IGKV2D-30 ITGA10 CSTPP1 WDR49 TMEM126A UBE2D1 DNAJB5 COL13A1 RIPPLY3 SMIM29 GTF2F2 OXCT2 TMEM132D CBLB MYOM3 NKG7 LOXL4 RAD52 PRKCSH MPZL3 RBM14 ABCA6 GNAT1 NOXO1
ERVK3-1 SEMG2 PBX4 SUN2 C9orf78 GCNA MFSD2B CERS5 PPP1R15A TSGA10 WASHC4 TBCA TRIM14 CLDND1 ARHGAP17 OR52B6 ABHD18 SHISA2 ENTHD1 PSME3 CD247 TCL1B PPIL3 HPDL TMEFF2
TCEAL3 KALRN NPBWR2 ITK LILRB2 EXOC7 ATG12 BOD1 GPR82 ANKAR ARMCX3 DDOST CCR6 MCHR1 CENPN PIM3 NR2F6 PHRF1 STAB1 TPMT VSIR LIPG LBX2 CCNO BOLA3
DNAH6 TENT5B ZFR2 ARL16 COA5 CFAP126 RPS27A DTD2 LSM2 TMEM61 ANKRD28 HERPUD2 GSTO2 USP31 GDI2 MEST PCMTD2 ANKRD49 LCE3B ZNF277 GPR15LG SRP68 MATCAP2 LAIR2 RIC8A
ENGASE C1orf122 SAP30BP RAB3GAP1 KATNA1 MOCS2 LINC02694 MYNN MMP20 MRAS GOT2 COL11A1 CHD3 MYLK4 TESPA1 RAPGEF2 MYH14 CD300C NKAPD1 FLNB DOCK6 RBFA PSME1 TMEM39B ERC2
TDO2 CTNNBIP1 HPF1 RIPPLY2 KANK4 NPFF KLRC4 B9D1 TMEM237 HMOX2 RNF123 WFDC1 PANK1 ELOVL5 SAMD11 PTPRQ INSYN1 RASIP1 PTCH1 UNCX THEMIS2 GPR4 ZDHHC16 GTPBP2 C17orf58
DNAJA2 CHRM4 UROD ZNF552 PIGT CNGA3 CTSF FHIT TMEM245 TMEM18 KBTBD4 RCVRN VWA7 SKA2 MTMR3 DEFB129 MRPS33 ATG5 TTC33 PARK7 MOXD1 B4GALT1 NANOS1 ATP6V0E1 TUBA3D
GLYR1 HMGCR DDX27 KRTAP9-6 IGLV3-27 C1QTNF6 RPAP3 FAXC RTL8C CLEC1A VAV3 MAF1 RALB IRAK4 ZNF416 ADAMTS13 PCMTD1 BLK IL1A GRIK1 ANKRD2 ITGAD VWA1 ETV3 TBC1D2B
FRMPD4 ZNF528 NEO1 SLX9 CAPN14 SNAI2 CEP295 PIGC DTWD2 GLI1 CD8B2 COPS9 TMEM38A TRIM62 LAMP2 SEMA7A TOP6BL FOXA1 ASCL4 TMEM9 SLC25A53 PGAP2 TMEM132E EXOC8 GZMK
STAC2 ZNF24 ANLN PILRB LRRC17 ATF6 TMED4 RINT1 NTS NKD2 PDLIM7 FAF1 SPATA4 SIX4 COMMD9 VMA21 VLDLR BTN1A1 IL23A HLA-DOB RNASET2 PLAG1 BCAN DGLUCY DNAAF10
ERP29 RNF185 HHIPL1 FIGNL2 SLC2A4 ZNF354B PKIB PSME2 KIAA0040 NTRK2 PACS2 RTL5 LRRC43 SLCO5A1 DUSP1 COG4 MLKL POLR1D PEBP4 DLX5 RPL10 COQ2 PAQR5 FAM180B YTHDF1
ATL1 NDUFV2 UBE2Z TSPYL1 APOH KRT81 MYO7A TEX14 DGKH TRNP1 DNASE2 NAPB LPAR3 ZNF675 ZFP69 FGFBP2 P3R3URF-PIK3R3 IRS2 DCAF17 PLEKHG6 PDLIM5 SDHAF1 MORF4L1 GALNT14 UPK1B
ACYP1 MARCO LRRC37A SALL1 DDX6 PKP3 FBXO28 ZNF695 REXO1 TRPM8 ANKRD6 NMNAT2 VRK3 CHEK2 MAD2L1 PPME1 UBE2N DAB2IP EFHC1 IGHV3-64 TMEM184B NOX5 ITM2B BMP7 PGGT1B
DPPA3 GLIPR1L2 DES AFG2A IQUB ZFAND3 DDX51 METTL21C DLEU7 TMEM201 TNXB SMIM5 PRKCE ALDOC EXOC3 TEX38 PRKACG SLC35G6 STXBP2 RANBP3 MACO1 CHST6 NUF2 FAM181A TMEM14A
TDRD15 PREP IGF1R FADS1 CCN3 C11orf65 ELOA HEATR5A GAGE10 CCAR2 TUBB4B TBL3 ETV5 PSRC1 TMPRSS11D CYSLTR2 CAVIN2 FRMD8 SYF2 CKAP5 MRPS30 IGKV2-30 CCR1 SMIM26 SHC3
STEAP1 PHF1 SDF2L1 PLRG1 RGS10 NBPF15 IRAK1BP1 FARS2 GATA2 CCR7 IP6K2 CFAP298-TCP10L AOC2 EVI5 CDX1 MIPEP INSYN2B KIAA0513 CUL7 HNMT AKT3 DESI1 SPHK2 YAP1 CCT3
DCAF13 MEN1 OGDHL PDF NAB1 NINJ2 RABEP2 CFAP20DC EIF6 SH2D5 GLT1D1 CLCNKB HERC4 AGPAT2 ADAMTSL3 ANKRD60 DOK1 ZSCAN22 ZNF574 EOLA1 KBTBD3 IGKV1OR2-108 LRRN3 ACBD6 POLD1
IKZF2 PSD3 SLC25A15 CA1 REC8 HNRNPUL2 EEF1AKMT2 TRMT44 RBAK-RBAKDN SRP54 CENPI SMG7 VWA5B2 TRPC4AP BLCAP CSTF2T BPIFB6 KDM5A PAM16 KLHL29 ZFTRAF1 MOSMO NTSR2 GCC1 PRH1
ZNF8 BCKDK PRKCG LIN9 GLTPD2 EFTUD2 ZMYND15 KIF3B CATSPERG TSKS FZD5 ZNF776 WDR13 FAM219A KRABD2 LHFPL2 SLC36A4 PODN TMEM255B MTRF1 KNL1 NOB1 ZNF816 IRX2 ACBD4
ANXA7 ZNF432 PPIL1 CPEB2 D2HGDH BCAM C7 ESYT2 BDNF CCDC200 LGALS9C SMC1A VAX2 MX2 CYP3A7 HAVCR2 CLEC9A TMEM175 CLBA1 ZNF763 PRMT9 POLR2I MIDN MAU2 TSC2
EREG FGF11 TMEM176B CFAP157 RBM5 RHNO1 SH3BGRL2 DUSP11 SLC13A2 THAP3 SNX22 SHC1 CUEDC2 PTPRS RAB9B SCN4A DDIAS ZNF80 YY1 FAT1 ZNF184 ZNF521 CYP24A1 NLGN2 TRAJ29
PYDC1 ELOVL3 HAUS4 COA3 DENND6B EHHADH C10orf90 CHST5 H2AC4 NDUFS2 ALPP ENAM ZNF117 ATP11A RABEP1 DGAT2L6 ST3GAL3 TOLLIP LRRC8B CLTB DYDC1 ATOH8 LEPROTL1 FOXP3 EHBP1
RNF182 CYB5R3 TM7SF3 CD180 SMIM10 ACP4 DEFB124 CCDC183 ST8SIA5 PLEKHO2 CARMIL3 TDG WASF3 PTPRD HAUS8 NAP1L2 TACC1 CHPF2 ATP5IF1 AP3S2 SPATC1L NSMCE1 BOK LRRC69 ZKSCAN5
CGN KLK6 MNT IKZF4 CREB5 ARL4C KLC3 CARM1 PYROXD2 HSPB2-C11orf52 CEP131 MARCKS LRP12 GPRC5A TEX261 MTERF2 CHRNA1 ZNF585A TRAJ10 VAMP8 PEX3 CEP44 PSMD10 ALG6 SACK1F
SLC6A16 SIKE1 RAB3C GOLGA6L7 MAOB HAPSTR1 ALLC CPSF1 FSD2 CCDC179 ABI1 FAM181B FSTL5 KLRC3 VCPKMT RIGI MAN2B1 SPA17 CLPSL1 GBP3 RPS17 DYNC1LI2 DLGAP4 RPL7A DELE1
PPP1R2 INTS6L DET1 BMAL2 APAF1 ELMOD2 GPR63 TMEM35B ZNF407 MRM3 SGK3 FBXO6 LPAR2 CIMAP1B KRT19 NT5DC2 CYP20A1 RHOBTB3 B4GALT5 ZNF780B ACTR3 SLC34A3 LGI1 SPG11 FGFR3
PCGF3 KRTAP1-5 ABCA10 GPC1 FSTL1 LHX4 POM121 BNIP5 ABHD3 STX1A METRNL RRM2 RPS3 SMNDC1 MACC1 SCML1 GIT2 CORO7-PAM16 GPR83 KRTAP10-12 ASAH1 ZNF549 CHMP2B CFAP52 NFKBIL1
LYSMD3 EFCAB6 TUBE1 MFSD6L ZG16B P2RX4 DRC8 DRGX RHOB FAM114A2 IL17D AFF3 RASGRP2 SEPTIN9 GALNT6 FAM174C RIT1 SRSF4 R3HCC1L C2orf15 CEACAM5 ST6GALNAC3 SUSD3 ATAD2B WDR93
ZBTB22 SCUBE1 PCDHB8 SMOC2 CPZ TRDV3 DNAJC25 TSSK2 FAM86B2 NID2 TBX1 TAAR6 LTBR CDNF SMPD4 STX6 VPS54 EPGN NUP155 PIKFYVE CA12 PMPCA CCR10 C2orf92 SULT1C4
HYI GNGT2 GET4 INO80 LARP4B SETDB1 ZNF583 SBF2 STAB2 PIWIL3 FAR1 UCN ZNF516 DAO CD37 ACOX2 RMDN2 FCER2 ZBTB40 FEM1B TBKBP1 ARID5A ETFB STUB1 WNT5B
UMPS ARID1A CMTR1 NR0B1 GAP43 ELL3 CABP2 PEX1 H2BC9 MANF RALYL PDK3 ADIPOR2 ALDH9A1 EFNB1 SIPA1L1 BLTP3B PSG6 SLCO2B1 FERRY3 COPS7B PRLH IGHV3-74 RSBN1 SHH
TDRP MKLN1 ZRANB2 ATF7IP2 PLSCR3 DCAF12L2 TINAGL1 PCSK7 MATCAP1 OSBPL1A COX8A FBXW10B ADGRL1 DEFB114 OCEL1 ADGRA3 CCNT1 TNR MT1G HS3ST1 C20orf144 RBM26 ATF7-NPFF RAB11FIP2 AVPR1B
FBXO44 NUP98 KRTAP5-5 UBP1 EGR2 GGNBP2 PLA2G4E PRKCQ GATD3 CCKBR TMEM125 ZNF879 PAEP DHTKD1 SLC38A2 PRRT3 BBS2 ZKSCAN4 MLNR NUDT15 THEMIS PLAAT1 NCBP2 MFHAS1 SDR9C7
RASA2 DNAJB2 FBXW5 IMPA2 FUT2 APOM L3MBTL2 GSTA4 ABCG2 LAPTM5 GNA15 PROP1 MID1 TMSB15B CACNG6 UBE2C TIMMDC1 FUT1 GTPBP6 EDEM3 MTIF2 VEGFC STK26 AMT ROCK2
ZNF234 BEND3 GRM5 RNF169 ATAD3C DNAAF1 SCML4 EHMT1 TRIM24 TBC1D26 HPN PLIN3 EPB41L4A CHD6 CFAP97D2 RAB36 NIPSNAP2 ANXA9 TTC9 FOSL2 TSPAN9 LRRC14 HPRT1 DUSP23 ODAD3
LIN28B RAD1 SESTD1 AKIP1 SIRT6 ZNF287 ZNF285 POLR3H PON2 TEX10 CD4 ZHX3 UGT8 KIF5C RLF ASCC1 REXO2 TOMM40L CATSPERE EFS QNG1 SERPINF1 FZD6 EVPL EHBP1L1
ATOSB SCN10A GMPPA SPATA33 CLIC1 RPS8 TOX4 FUT7 SNX7 PCMT1 TM2D1 ZSCAN29 SUSD6 FBXW4 SLC10A7 RAD51AP2 GZMB TSPAN17 SMC1B PTPN5 MEIS2 HADH PODXL2 VPS33A CCND2
PRDM15 ROR2 H2AC21 TIRAP MILR1 NCKAP5 PROX2 CDKN3 SKAP1 STX5 MTMR12 PAWR SSC5D TACSTD2 ADCK2 MYG1 VASH1 PRR16 YRDC ACP7 GPR137C PIP5K1A ZNF689 ARPC5 TEX54
ZNF736 NEU3 PRKAR2A SYT5 RASA3 BEND6 TWSG1 TGFB2 IFITM5 FITM2 CRYBB3 NINL TCEAL8 EIF3H SIMC1 ALKBH3 SETDB2 PDGFB MTCL2 ANTXR2 NUDT9 MBL2 SLC27A5 ADGRV1 PHF20L1
NGEF SAPCD2 TTC22 CCL28 SLC22A17 TSGA10IP C1orf216 CALML4 BCL6 DDX3X GATA4 OVOL2 CALCOCO1 GABRR1 NLRC4 MEF2C RPRD2 UACA TAFA1 STK38 YME1L1 GBA1 NR4A2 SMG6 RIN2
RIC1 FADS3 RIC3 TMED1 TMEM258 TOE1 PTGER4 ABL2 SLC25A30 GABRB1 CHCHD5 KIF13B ACRBP ALG14 BGLAP ASTN1 ACVR1C PMEPA1 TPM2 P3H1 SYT11 SMIM31 ARID3A MUC5B CDH24
WDHD1 ISG20L2 ALDH4A1 MTMR8 PCDHGC4 ZBTB21 HNRNPAB SELENOV ZNG1B RAC3 AMIGO2 EBF4 CFDP1 GYPB ODF1 MRFAP1L1 ANKRD65 TRPC4 TYW1B EFCC1 POLR3E TRAJ1 ERLN KLLN SMIM9
TLR2 SRD5A1 TSSK6 PTPN13 FILIP1 GABRA4 CSF1R NDUFAF4 NR1H2 SYNPO R3HDM4 CCDC91 NCOA7 ZBTB17 FMC1 CIAO3 RETREG2 VWDE POLE4 AQP6 IVD CEND1 RPRM ZNF534 HYPK
ATP10A MBTPS1 RDH13 CNKSR2 ALG1L1P TJP2 LY6G5B GPN2 RAVER2 CRYZ CORO1A CD274 ZNF527 ITIH4 PRDX1 KRTAP6-3 FDPS PYCR2 PGA3 VXN SLC25A52 FAM227B TMEM80 RELCH WDR37
XRCC3 ELOB MLH1 MELTF OR4K15 NR5A1 GLS TMEM200C GJB4 PARP9 EXOC3L1 MFSD11 PARP12 PTK2 PLEKHA6 RAMP1 TSC1 NOPCHAP1 TTC6 ERG EXO1 FANCM HTR5A SCP2 PIWIL4
IFI27 MORN3 TUT1 LRRN1 AK7 WDR48 SRGAP2C SAMD13 METTL22 TENM4 USP18 IFT70B PTP4A1 ASXL2 SFXN1 OTULINL LGI3 ILDR2 OGFR INSC BLOC1S2 GRIK5 ACOT4 C2CD4C PUS7
YAF2 REG1A TRBV11-3 BACE1 SNRNP35 CHM ACRV1 PSMD14 SWT1 ZNF587 CELA1 PSMD11 EXOC6B STON1 PRKCH CLDN8 NEU4 GTF3C3 SPINT2 TMEM134 TRAPPC11 RAI1 BCOR MAPT SERP1
PPP1R15B ERICH1 OTUD3 ZNF300 IGSF8 LY6L GPX1 ZNF17 PDZD9 ATAD5 MTUS1 DTX2 FAM111B CES4A LIMD2 SLC4A4 SLC35H1 PGR UTP20 RBM41 SLC12A2 MAPK8IP1 RAB5A EEF1D HOOK3
KRT33A PSPH UQCRC2 DOC2A NUDT13 TBC1D9B CDC26 SPAG17 ZKSCAN8 INSR HTR1B C7orf25 RAB31 CD3D OR2M2 FBXO3 BPNT1 USP10 PAFAH2 MCCC2 STAM KCNA5 ZCCHC18 ST8SIA3 S100A7
PHYH CITED4 CCDC78 CENPT SPEF2 LY86 BCKDHB CABP1 CYP19A1 MROH5 CCDC146 HEATR1 TSNAX-DISC1 SPATA6 PTPN3 PHOSPHO1 KRTAP10-9 CTBS HP1BP3 IFITM2 CCL2 IL12A ADGRF1 SPI1 TEX46
HBD RIPOR3 SLC29A4 ENTPD4 KIFAP3 TSHZ3 ARHGEF3 RAB37 GLB1 C22orf31 CR1L NPW MDP1 ATAD2 IL32 C3orf86P RASD2 RIT2 DRD5 APPL1 VPS16 PTPN9 NHLRC2 BRF1 TBC1D2
LEKR1 SPON1 RPS13 EIF4E3 ACVR2B PDK1 GREM2 DOK7 PRICKLE2 CREBBP GABRP LMOD3 TSSC4 DENND3 ATRN TRAV4 ZSCAN5A BEGAIN RSPRY1 SLC25A45 H2BC13 EID3 ECH1 NAGLU ZNF785
ZNF70 KLRK1 NDUFS3 FABP4 KIF5A EIF2D TRBJ2-7 SMIM14 INSL5 CSRNP1 F2R IL18BP ZNF418 CFTR EIF1AD RNF7 ZSCAN10 CLDN22 EDN2 PPP4R2 PPP2R1B EPHX4 RNF19A FAM161A ZNF511
PBX3 KRT77 CUTC ZKSCAN7 C1QBP GTF2H1 PPFIA1 NOVA2 FASTKD5 CD34 AFG2B SIRT3 OTULIN RBM11 FAHD2B TTC1 TAF1D ZFYVE26 KRT10 SOCS4 SPAG8 DDX41 PABIR1 RNF168 MOV10
PRKCB PPWD1 ISLR2 ANKH RTKN PAPPA2 EDRF1 TTLL12 PRR5L SLC16A5 PRR12 GLOD4 NTN5 PBX1 SLC16A3 RNF183 OR2V1 TRIP12 CTRB2 COX6B1 AASS GSTO1 GOPC GNGT1 NUAK2
PTPN2 S1PR2 GABARAP CLUL1 ADNP OTX1 TMEM127 TMBIM6 ERV3-1 IFFO2 ACAD11 RANGAP1 EIF3E MT-CO1 ZNF12 OR9I1 ELOC KRT32 APLP1 SPATA20 DEFA4 PXT1 UBAC2 RPL24 C2orf81
WSCD1 GNAZ FNBP1 CCDC62 SMARCC2 MED15 ACTR8 PRKAG2 ASGR1 DLD C19orf47 NUCB1 PIGA SPIN4 SERPINB1 E2F3 GUCY1A1 IGSF1 MAML3 FAM76B CACNA1I KIF21A CARTPT NGRN PPM1G
ZNF845 SNN BRD2 PIN1 HMGCS1 BCAS4 HMMR HDAC9 DBX2 APBB2 HAUS2 CHST4 KIF9 S1PR4 KIF26B CPSF4 BNC2 ERC1 ADAD2 CLCN3 MARCHF9 BLOC1S4 GFRA3 VMA22 SEC24B
DNAAF19 RPL37 ADSS2 GPX8 CFAP119 CKLF SGPL1 MET PARG VPS13C SLA2 NELFCD TAX1BP3 CHRNG ANO7 PPTC7 PALM2AKAP2 IQGAP3 RBM46 ORC6 DKK2 CIB4 ANKRD27 CMTM4 XPR1
NR6A1 GPR33 REEP4 POLR1G VAMP2 CCDC112 PALM3 KCNAB3 EGLN1 CIMIP1 EBI3 UHMK1 MADD PDCD1 IGHG3 PGM3 MTHFD1 SIRPB1 GLOD5 TGDS DAPK1 HIC2 EPHA4 SLC35A1 XPC
ATXN7L1 FBXL13 RIMS1 TAF3 AGO4 MYPOP SHISA7 UNC45A ADPRS SMAD1 TRAV23DV6 THEM5 ALKAL1 BCL2L11 OSBPL5 SLC44A3 ITGB2 SYCE2 HSBP1 ADAMTS16 KANSL1L HAPLN4 ASCL3 ILK AGER
KLK2 SNX30 TAL1 IFIT2 LCE2A HEY1 SLC4A7 PPOX DLG1 TSSK4 MARCHF7 MB21D2 TMEM184C CCNH AOPEP PRSS36 CCL3 TLK1 RPL27A ZNF740 ZSWIM6 SMIM20 OSR1 ZUP1 STUM
CTIF VWC2 PDXDC1 PIWIL1 STX12 CISD1 PCBP4 PALD1 ZDHHC5 OPLAH POC5 TCF7 FLII IGHV1-2 APOD PLEKHS1 TBC1D22B PKD2 UGP2 MAF STARD13 TMEM43 PCDH8 TAPT1 MT2A
ZNF75D LMNTD2 LY9 NEBL GARRE1 MFAP2 SV2A LINC02898 PIK3C3 ARRDC2 SYAP1 NRGN OR2AG2 SPEM1 ZNF662 GTF2F1 STEAP4 DEK PLA2G7 CABLES2 KIF18B IGLV2-14 CWC25 TRAPPC10 RTP4
POLN CPN2 ARPC4-TTLL3 TFG CRYBG2 SCO1 LGI2 TBC1D13 IFITM1 FREM2 MSTN FAM219B EYA2 RBL2 PYGO1 NANS RBP2 PSMD5 CENPBD1P CPNE9 FBXL3 NUTM1 ERICH6B COBLL1 CD84
PP2D1 BPNT2 TRAJ23 ERCC3 SMAP1 PPIC KRTAP5-10 SSBP4 ZNF607 C1QTNF2 BEND7 H2AX PARS2 SLC22A12 FBXO10 S100A14 MECR CNOT9 CWF19L2 NPY2R GSC DDX60 TPT1 ERF CLLU1
SLC29A3 GTF2H2C RCAN3 CSF2RA CHMP3 STAT2 IGLV1-36 SRSF12 CDKL2 TCFL5 TYMS TRAJ31 USP37 TUBB2A MYO6 OSBPL8 DCAF12 RAB1A HSD17B8 TCF12 ACADSB SPRYD3 IAPP TMEM254 RAB25
EDN1 TNS2 KHDC4 CHST8 SOD3 CCL1 MGAM2 LTBP3 JRKL EPS8L2 ZFYVE19 FAM120A2P RB1 TMIGD1 NUDC PNPLA5 KRTAP10-4 FHIP2B SMPDL3A LCE1F MIOX NDRG3 EPHA8 CHTF8 NSFL1C
ETNPPL TMEM186 TRBV7-6 CHAF1B OXT WFDC2 SAMD9L ZDHHC9 RHOBTB1 PRKAG1 RPS16 ZNF324 MRPL1 KPNA3 ACTN1 M6PR LIG3 SCAND3 NCF4 LRRTM2 MRPS5 VWF TLN1 SYNM TRIM8
ECEL1 HYKK TMEM256-PLSCR3 CTDP1 KLHL5 SPRY1 PLA2G1B SGCD HAPLN2 IL21R PRDM11 RHBG SH3TC1 STC1 LIN7B RAE1 SLTM KDELR2 KCNAB1 ASH2L LBR ZZZ3 SLC26A4 P2RY11 EPM2A
CDH2 INS AP5Z1 TRBV7-2 RAB40AL MYC LPAR6 SIX6 ZNF606 ECM2 ZNF221 TRPM3 P2RX1 TMPO DPP6 PDE9A SEMA6A WNT1 ONECUT3 MMP13 WDR24 GSG1L2 GEMIN4 ZNF784 AKAP7
MATR3 AGBL1 LRIG1 DUSP12 NDUFS6 PHF10 TGFBR1 TMEM167A GALNT17 DAPK2 SEPSECS ZSWIM4 ZBTB9 OSBPL6 PIP4K2C TGM5 PPP1R18 MYZAP FUOM POLD3 CRELD2 ELP4 TAF7L TRBJ1-2 NCKIPSD
BUD23 RUBCN TPPP3 CLHC1 MARVELD3 KIRREL1 MCM10 IGFBP6 THPO DNAH17 MGAT4D SERPINH1 COCH MAFB IGHV4-4 PAM RNF208 MYO1A RUSC2 YWHAB ATOX1 CSKMT RAP1A PITX2 GPR135
TBC1D1 KCTD7 FXYD1 ITSN2 CD96 RGS20 HCN3 KRTAP29-1 GOLGA2 OPRM1 PGBDF SKIC2 MPLKIP DDR1 RASGEF1C IGFBP4 MSRB1 DEPP1 ZSCAN16 CPSF3 GGH ZNF7 BRINP2 MAP3K13 AP1S1
MUC6 SP7 YIF1B RLN2 MT1H TBPL1 ST3GAL6 PVALB MOV10L1 FOXD4 TH ID4 SLC15A3 PRPSAP1 MIA UBE2V2 IKZF5 ZNF835 ACTR3C JUP CLEC4D RWDD2A BHLHE23 ZNF19 FYTTD1
ZNF3 GPR27 KRT9 AFG1L ZCRB1 ABCA13 MAP3K20 GRN KIAA0232 SACK1C CLCC1 VPS13B OPTN ATP13A3 LLGL1 PGPEP1 VNN1 PPP2R3C CTTNBP2 ZNF565 ACBD7 LDAF1 SNTB2 ASIC2 BZW2
HERPUD1 STARD7 LAG3 OR6Y1 SLC31A1 ARMC9 FAP FILIP1L NFIB GRAP2 PRSS35 TBC1D10B FTO ACHE TXNDC17 RABGAP1L ZSWIM3 PUSL1 GALNT7 MRPL19 ASDURF MACROH2A2 CHST12 UTRN PPCDC
MFSD2A REV3L S1PR3 MRPL2 IFNG CUEDC1 NUB1 PDGFRL SYMPK TPCN2 TMEM160 ALOX12 DLX2 IGHV3-64D LZTFL1 ENPP1 RAPGEF4 B3GALT4 ARL9 SSUH2 IRS4 XRCC5 OR6B2 FRAT2 VSTM5
AARD DPP7 JMJD8 ATG7 RPS6KB2 SMIM22 INF2 PTGR3 LSM4 ZNF548 LPCAT3 SLURP1 DCTN5 CCDC88A SRGAP1 CXCR5 MEIS1 BSPH1 PLEKHA8 ACAD10 SNCG CLCN7 LTK SF3B2 DDX24
NPIPB2 PPP6C FGF4 ATP13A2 TAF9 WAC ZKSCAN2 MAGEA11 CASP10 APOBEC3G CRIPAK ABCA3 CCNL2 DYNLT2 TMEM38B PTDSS1 WDR41 NUP205 CNTN3 APOL6 DOCK11 PDIA5 FANK1 FGF21 CEP126
TRBJ1-1 PACRG GPC4 AXIN2 PLXNA3 CASTOR2 FOXJ1 MRPS6 ZBTB43 GEM KCNMA1 SIM1 CETN3 SERPINB8 FAHD1 CRY1 NPTXR TFAP2D IL17RE GPATCH2 SOX30 MPV17L SCARA5 MAMDC4 TTLL9
XYLB SDHAF3 TUT7 MIER2 CRNKL1 IRAK2 FBLIM1 MAZ ZNF526 GDF10 DNAJC12 HNRNPH2 KCNH4 P4HTM CATSPER4 B3GNT6 XPA SPECC1 RPL35A AMN OAZ3 RER1 TRBV2 SMIM15 PPM1J
PCDHA3 SSBP1 HCN4 GSTK1 ACOD1 RPGRIP1 LGALS3 KLHL7 RHCG CHRD MAGT1 CTRL PRPS1 PVRIG RBL1 PTPN11 ANKRD35 F2RL2 TMEM234 GIMAP7 DYNAP ERCC4 B3GALNT1 FAM114A1 PLAC1
RAG1 CKS1B NGB UBXN10 C2CD4A HELLS VASN ADGRB2 ZFC3H1 PAXX MUC20 NDUFAF8 TTF2 MEX3D C17orf107 KCNK3 LRRC74B ENPP7 IL12RB1 NUP62 CHRNA10 TMC7 AZI2 IL17RB LAMB3
STAT4 GNAI1 PIK3R6 TTC16 FAM3C SPG7 SCGB3A1 C2 EFNA5 ACAD9 CD248 EGFLAM MS4A4A STX2 TAS1R1 ITGB1BP2 PSMB10 HMGB3 EBP NBPF14 PRF1 PGBD3 ABHD12B RNF26 MORN4
PPM1H INPP5J ELP3 GKAP1 FAIM2 NOL9 LITAF NASP AGBL3 UBA1 ADGRL3 USP6NL SLIT3 FAM216B DHRS2 GDPGP1 ACAA1 LEF1 HIVEP3 TSPAN33 TNS1 CA3 MGME1 DPPA4 CASR
KYAT1 ADH1B SLC35F4 TLR7 UHRF2 EEF1E1 ZNF831 ANXA8 SMIM36 TSEN15 TAFA3 RAB23 SEC23IP ZDHHC4 SEL1L UVRAG FZD3 HOXB13 PPAT ART5 TRAV13-1 ZBTB3 BIRC7 GTPBP1 ARF1
SLMAP RSF1 DLG4 TMEM74 PLVAP DNHD1 MYEOV GRTP1 ZMYM3 MAPK1IP1L IGLV4-69 TBC1D16 TMEM176A TPCN1 TRPV1 ARHGEF40 ZNF540 ISCU COPS3 TNFRSF11A BAD GPD2 IGHV3-13 INTS11 KAT6B
CORO1C BEX3 TMEM190 KRT4 UGCG HSPA4 TPRN FSD1L KLHDC8A DNAH12 RNASE11 CCM2 DOK4 RUSF1 ANXA13 CRYAB BMP3 SCUBE2 ZGRF1 MXRA7 DDX59 COX5B DHRSX TCEAL1 LIN52
RIPK2 PANO1 BIVM GPR15 PRKCD FEV IL7R KRT78 GCNT2 EVX1 CNPY3 INCA1 FOXF1 SLC17A6 ATP6V0D1 ART1 NPPA
